# NR1H3 (nuclear receptor subfamily 1 group H member 3)

Organism: Homo sapiens
Source: DoRothEA
Confidence scale: A (highest, curated) to E (lowest, predicted from motifs or co-expression)

Confidence C, positive mode of regulation (12):
ABCA1, ABCD1, ABCG1, AKR1C4, APOE, BHLHE40, FASN, KIAA1217, PPARG, RNF145, SREBF1, TMEM135
